Organism: Xenopus laevis
Source: Gene Ontology annotations
Aspect: biological process
Evidence codes: IEA electronic annotation

Genes annotated directly (2):
- ovol2.L (ovo like zinc finger 2 L homeolog): acts upstream of or within, IEA
- ovol2.S (ovo like zinc finger 2 S homeolog): acts upstream of or within, IEA

Further genes annotated to more specific terms (3):
- extl3.L (exostosin like glycosyltransferase 3 L homeolog)
- extl3.S (exostosin like glycosyltransferase 3 S homeolog)
- shoc2.S (SHOC2 leucine-rich repeat scaffold protein S homeolog)

GO term: regulation of keratinocyte differentiation
Any process that modulates the frequency, rate or extent of keratinocyte differentiation.
Identifier: GO:0045616
Parent terms: is a regulation of epidermal cell differentiation
Regulates: regulates keratinocyte differentiation
Child terms with annotated genes: negative regulation of keratinocyte differentiation (3)
